# TG(20:5(5Z,8Z,11Z,14Z,17Z)/22:4(7Z,10Z,13Z,16Z)/22:6(4Z,7Z,10Z,13Z,16Z,19Z))

Organism: Homo sapiens
Source: Harmonizome dataset HMDB Metabolites of Enzymes
Set type: metabolite
Association: protein-metabolite associations by manual literature curation
Measurement: association by literature curation

Genes (34):
APOA1, APOA4, APOA5, APOB, APOC3, APOE, CD36, CEL, CES1, CETP, CPT1A, CPT1B, CPT2, DGAT1, DGAT2, LIPA, LIPC, LIPE, LIPF, LIPG, LPL, MGLL, MOGAT1, MOGAT2, MOGAT3,
MTTP, P4HB, PLB1, PNLIP, PNLIPRP1, PNLIPRP2, PNPLA3, PNPLA4, SLC27A1

Link: http://www.hmdb.ca/metabolites/HMDB55771
